GO term: positive regulation of nitric oxide-cGMP mediated signal transduction
Species: Sus scrofa
Database: Gene Ontology annotations
Description: Any process that increases the rate, frequency or extent of nitric oxide-cGMP mediated signal transduction.
Identifier: GO:0141150
Parent terms: is a regulation of nitric oxide-cGMP mediated signal transduction; is a positive regulation of intracellular signal transduction
Regulates: positively regulates nitric oxide-cGMP-mediated signaling
Aspect: biological process
Evidence codes: IEA electronic annotation

Genes annotated directly (2):
- DDAH1 (dimethylarginine dimethylaminohydrolase 1): involved in, IEA
- SCARB1 (scavenger receptor class B member 1): involved in, IEA
